HOXA10 (homeobox A10)
Homo sapiens, TFLink, small- and large-scale evidence

Targets (246):
ACTN4, ALG5, ANKIB1, ANXA2, APC, ARSK, ASH2L, ATF6B, ATG16L2, ATP5IF1, BHLHE22, BLOC1S1, BORCS5, BRD8, C1orf226, CANX, CAPZA2, CCDC107, CCDC146, CCNB1, CD55, CDK2AP2, CDK4, CDKN1C, CENPK,
CENPP, CHD2, CHEK1, CLASP1, CLCN6, CLUH, COMMD9, COX7A2L, CPD, CS, CSNK1G1, CTDNEP1, CYP51A1, DCAF17, DDX46, DHDDS, DMXL2, DRC10, DTX4, DYRK2, DZANK1, EARS2, EEF1G, EIF4A2, ELL3,
EML6, EMX2, ERCC1, ERCC5, EXOSC8, FAM114A2, FAM161A, FAU, FBXO36, FGFR1OP2, GCDH, GCN1, GFM2, GLYCTK, GMNN, GNAL, GOSR2, GPR19, GSS, H2AC25, H2AC7, H2BC26, H2BC4, H3C1, H4C1,
HELB, HELQ, HEMK2, HNRNPC, HOXA10, HSD17B6, HTD2, ICE1, ID2, IGFBP1, IL11, IL15, IL1R2, ILF3, IMP4, IMPDH2, INTS13, ITGA7, ITGB3, KANSL2, KDM3A, KICS2, KIF16B, KIF2C, KLF9,
KRIT1, KRT8, LARS1, LGR5, LIAT1, LIN7C, LNPEP, LRP6, LUC7L2, LYL1, MAP3K5, MCCC1, MCTP2, MED11, MED28, METTL8, MFAP3, MRNIP, MRPL17, MRPL49, MRPS18C, MRPS27, MT1X, MTAP, MTERF1,
MTHFR, MTHFS, MUC13, MYCN, NACA, NASP, NCBP2, NCBP2AS2, NOL8, NOP2, NPM3, NSA2, NUCKS1, OXA1L, PARP2, PDCD6IP, PDIA4, PET100, PHGDH, PJA2, PLK3, PLOD3, PLXDC1, PNPLA6, POC1A,
POC5, POLDIP3, POLR3F, PPP1R11, PPP2CA, PPP4R3B, PPWD1, PRIM1, PRMT5, PSMB7, PSMG4, PTCD2, PURA, RABIF, RAD51, RAD9B, RBM22, RBM6, REXO2, RHOF, RIF1, RMDN3, RNASEK, RNASEK-C17orf49, RNF13,
RPL19, RPL26L1, RPL4, RPL8, RPP14, RPS17, RSL24D1, RSRP1, SAE1, SCO2, SDR39U1, SEC11A, SERAC1, SERTAD2, SF3A3, SFR1, SGO2, SIRT4, SKIC3, SLC12A9, SLC25A42, SLC33A1, SLC39A11, SLC3A2, SNAI1,
SPATA24, SRFBP1, SRSF1, SRSF5, SSBP1, STARD3, STAT6, TAPBPL, TARS2, TIMM44, TM2D1, TMEM94, TNFSF9, TNPO3, TP53, TPCN1, TRIP12, TRMT11, TSPAN1, TUBA1B, TUBB2B, TXN2, UBAP1, UBAP2, UBFD1,
UNC45A, USP53, USP8, UTP25, VEZF1, VMA22, VPS29, VPS50, WBP2, WDR36, WDR82, WT1, XAB2, ZBED8L, ZC3H6, ZDHHC12, ZNF212, ZNF487, ZNHIT1, ZSCAN2, ZWILCH
